Gene set: GO:0098796
Species: Homo sapiens
Database: Enrichr library Jensen COMPARTMENTS
Set type: proteins located in a subcellular compartment
Resource: http://compartments.jensenlab.org/

Genes (967):
ABCA2, ABCA7, ABCB6, ABCB8, ABCC8, ABCC9, ABCD4, ABCF2, ABCG5, ABCG8, ABHD12, ABHD6, ACVR1, ACVR1B, ACVR1C, ACVR2A, ADAM8, AFG3L2, AFTPH, AKAP6, AKAP9, ALG13, AMFR, AMIGO1, ANKZF1,
ANO1, ANO2, ANO6, AP1B1, AP1G1, AP1G2, AP1M1, AP1M2, AP1S1, AP1S2, AP1S3, AP2A1, AP2A2, AP2B1, AP2M1, AP2S1, AP3B1, AP3B2, AP3D1, AP3M1, AP3M2, AP3S1, AP3S2, AP4B1, AP4E1,
AP4M1, AP5B1, AP5M1, AP5S1, AP5Z1, APBB1IP, APC, APC2, APH1A, APH1B, APOO, APOOL, ARCN1, ARL6, ARL6IP1, ASPH, ATG14, ATP12A, ATP1A1, ATP1A2, ATP1A3, ATP1A4, ATP1B1, ATP1B2, ATP1B3,
ATP1B4, ATP2A1, ATP2A2, ATP4B, ATP5F1A, ATP5F1B, ATP5F1C, ATP5F1D, ATP5F1E, ATP5F1EP2, ATP5MC1, ATP5MC2, ATP5MC3, ATP5ME, ATP5MF, ATP5MG, ATP5MGL, ATP5MJ, ATP5MK, ATP5PB, ATP5PD, ATP5PF, ATP5PO, ATP6AP1, ATP6AP1L,
ATP6V0A1, ATP6V0A2, ATP6V0A4, ATP6V0B, ATP6V0C, ATP6V0D1, ATP6V0D2, ATP6V0E1, ATP6V0E2, ATP6V1A, ATP6V1B1, ATP6V1B2, ATP6V1C1, ATP6V1C2, ATP6V1D, ATP6V1E1, ATP6V1E2, ATP6V1F, ATP6V1G1, ATP6V1G2, ATP6V1G3, ATP6V1H, AUP1, B2M, BAK1,
BAX, BCL2, BCS1L, BECN1, BEST1, BEST2, BEST3, BEST4, BET1, BET1L, BIRC2, BMP2, BMPR1A, BMPR1B, BNIP1, C5, C6, C7, C8A, C8B, C8G, C9, CACNA1A, CACNA1B, CACNA1C,
CACNA1D, CACNA1E, CACNA1F, CACNA1G, CACNA1H, CACNA1I, CACNA1S, CACNA2D1, CACNA2D2, CACNA2D3, CACNA2D4, CACNB1, CACNB2, CACNB3, CACNB4, CACNG1, CACNG2, CACNG3, CACNG4, CACNG5, CACNG6, CACNG7, CACNG8, CALR, CAMK2D,
CASP10, CASP3, CASP8, CASQ2, CATSPER1, CATSPER2, CATSPER3, CATSPER4, CATSPERB, CATSPERD, CATSPERE, CATSPERG, CAV3, CBL, CD14, CD247, CD34, CD3D, CD3E, CD3G, CD4, CD40, CD74, CD79A, CD79B,
CD8A, CD8B, CDH1, CDH2, CFLAR, CFTR, CHCHD3, CHCHD6, CHMP1A, CHMP1B, CHMP2A, CHMP2B, CHMP3, CHMP4A, CHMP4B, CHMP4C, CHMP6, CHMP7, CHRNA1, CHRNA10, CHRNA2, CHRNA3, CHRNA4, CHRNA5, CHRNA6,
CHRNA7, CHRNA9, CHRNB1, CHRNB2, CHRNB3, CHRNB4, CHRND, CHRNE, CHRNG, CHUK, CLCC1, CLCN1, CLCN2, CLCNKA, CLCNKB, CLDN17, CLIC1, CLIC2, CLIC3, CLIC4, CLIC5, CLIC6, CLTA, CLTB, CLTC,
CLTCL1, CNEP1R1, CNGA3, CNGB1, CNGB3, CNIH2, CNIH3, CNTFR, CNTN2, CNTNAP1, CNTNAP2, COL13A1, COPA, COPB1, COPB2, COPE, COPG1, COPG2, COPZ1, COPZ2, CORO1C, COX4I1, COX4I2, COX5A, COX5B,
COX6A1, COX6A2, COX7B, COX7B2, COX7C, COX8A, COX8C, COXFA4, COXFA4L2, COXFA4L3, CPLX1, CPLX2, CPT1C, CSF2RB, CTDNEP1, CTNNA1, CTNNB1, CTTN, CYBA, CYBB, CYC1, DAD1, DAG1, DDOST, DERL1,
DIABLO, DIPK2A, DLG1, DLG3, DLG4, DMAC2L, DMD, DNAJC3, DNM1, DPP6, EGFR, EMC1, EMC10, EMC2, EMC3, EMC4, EMC6, EMC7, EMC8, EMC9, ENG, EPN2, EPS15, EPS15L1, EPS8,
ERN1, ERN2, EXT2, FADD, FAF1, FAF2, FAS, FCER1G, FKBP1B, FKRP, FLOT1, FLOT2, FOXRED1, FXYD1, FXYD2, FXYD3, FZD8, GABBR1, GABBR2, GABRA1, GABRA2, GABRA3, GABRA4, GABRA5, GABRA6,
GABRB1, GABRB2, GABRB3, GABRD, GABRE, GABRG1, GABRG2, GABRG3, GABRP, GABRQ, GABRR1, GABRR2, GABRR3, GGA1, GGA2, GGA3, GJA1, GJA10, GJA3, GJA4, GJA5, GJA8, GJA9, GJB1, GJB2,
GJB3, GJB4, GJB5, GJB6, GJB7, GJC1, GJC2, GJC3, GJD2, GJD3, GJD4, GJE1, GLRA1, GLRA2, GLRA3, GLRA4, GLRB, GM2A, GNA12, GNA13, GNA14, GNA15, GNAI1, GNAI2, GNAI3,
GNAO1, GNAS, GNAT1, GNAT2, GNAT3, GNAZ, GNB1, GNG10, GNG11, GNG12, GNG13, GNG2, GNG3, GNG4, GNG5, GNG7, GNG8, GNGT1, GNGT2, GOSR1, GOSR2, GPAA1, GRB2, GRIA1, GRIA2,
GRIA3, GRIA4, GRID2, GRIK2, GRIK4, GRIK5, GRIN1, GRIN2A, GRIN2B, GRIN2C, GRIN2D, GRIN3A, GRIN3B, GRM1, GRPEL1, GRPEL2, HCN2, HERPUD1, HFE, HJV, HLA-A, HLA-B, HLA-C, HLA-DMA, HLA-DMB,
HLA-DOA, HLA-DOB, HLA-DPA1, HLA-DPB1, HLA-DQA2, HLA-DRA, HLA-DRB1, HLA-DRB5, HLA-E, HLA-F, HLA-G, HM13, HSPA2, HSPD1, HTR3A, HTR3B, HTRA2, IFNL1, IFNLR1, IGF1, IGF1R, IGF2R, IKBKB, IL10RB, IL12RB1,
IL13RA1, IL23R, IL6, IL6R, IL6ST, IMMP1L, IMMP2L, IMMT, INHA, INSIG1, INSIG2, INSR, IRAK1, IRS1, ITGA1, ITGA10, ITGA11, ITGA2, ITGA2B, ITGA3, ITGA4, ITGA5, ITGA6, ITGA7, ITGA8,
ITGA9, ITGAD, ITGAE, ITGAL, ITGAM, ITGAV, ITGAX, ITGB1, ITGB2, ITGB3, ITGB4, ITGB5, ITGB6, ITGB7, ITGB8, JUP, KCNA1, KCNA10, KCNA2, KCNA3, KCNA4, KCNA5, KCNA6, KCNA7, KCNAB1,
KCNAB2, KCNB1, KCNB2, KCNC1, KCNC2, KCNC3, KCNC4, KCND1, KCND2, KCND3, KCNE1, KCNE2, KCNE3, KCNE5, KCNF1, KCNG1, KCNG2, KCNG3, KCNG4, KCNH1, KCNH2, KCNH4, KCNIP1, KCNIP2, KCNIP3,
KCNIP4, KCNJ1, KCNJ11, KCNJ14, KCNJ16, KCNJ2, KCNJ3, KCNJ4, KCNJ5, KCNJ6, KCNJ8, KCNK1, KCNK2, KCNK4, KCNK6, KCNMA1, KCNMB1, KCNMB2, KCNMB3, KCNMB4, KCNN4, KCNQ1, KCNQ2, KCNQ3, KCNQ4,
KCNQ5, KCNS1, KCNS2, KCNS3, KCNT1, KCNT2, KCNU1, KCNV1, KCNV2, KHDRBS1, KRT19, KRT8, KRTCAP2, LAMP2, LAMTOR1, LAMTOR2, LAMTOR3, LAMTOR4, LAMTOR5, LIN7C, LRP4, LRP5, LRP6, LRRC26, LRRC8A,
LTV1, LY96, LYN, MAGEE1, MAGT1, MAP3K5, MARCHF6, MCU, MCUB, MEP1A, MICOS13, MICU1, MICU2, MMGT1, MPP7, MPPH, MR1, MS4A2, MT-ATP6, MT-ATP8, MT-CO1, MT-CO2, MT-CO3, MT-CYB, MT-ND1,
MT-ND2, MT-ND3, MT-ND4, MT-ND4L, MT-ND5, MTOR, MVB12A, MVB12B, NAPA, NAPB, NAPG, NCALD, NCF1, NCF2, NCF4, NDUA7, NDUFA1, NDUFA10, NDUFA11, NDUFA12, NDUFA13, NDUFA2, NDUFA3, NDUFA5, NDUFA6,
NDUFA7, NDUFA8, NDUFA9, NDUFAB1, NDUFAF1, NDUFB1, NDUFB10, NDUFB11, NDUFB2, NDUFB3, NDUFB4, NDUFB5, NDUFB6, NDUFB7, NDUFB8, NDUFB9, NDUFC1, NDUFC2, NDUFS1, NDUFS2, NDUFS3, NDUFS4, NDUFS5, NDUFS6, NDUFS7,
NDUFS8, NDUFV1, NDUFV2, NDUFV3, NECAP1, NECAP2, NECTIN1, NEO1, NLGN1, NOX1, NOX3, NOX4, NOXA1, NOXO1, NPLOC4, NPNT, NRBF2, NUP62, OLFM2, OLFM3, ORMDL1, ORMDL2, ORMDL3, OS9, OSMR,
OSTC, PAM16, PANK1, PDE4D, PGM5, PIGK, PIGS, PIGT, PIGU, PIK3C2A, PIK3C2B, PIK3C2G, PIK3C3, PIK3CA, PIK3CB, PIK3CD, PIK3CG, PIK3R1, PIK3R2, PIK3R3, PIK3R4, PIK3R5, PKD1L1, PKD2L1, PLN,
PMPCB, PORCN, PRKACA, PSEN1, PSENEN, PTK2B, PTPA, PTPN6, RGS11, RGS6, RGS7, RGS9, RIPK1, RNF139, RNF31, RP9, RPN1, RRAGA, RRAGB, RRAGC, RRAGD, RYR1, RYR2, RYR3, SACM1L,
SAMM50, SCLT1, SCN10A, SCN11A, SCN1A, SCN1B, SCN2A, SCN2B, SCN3A, SCN3B, SCN4A, SCN4B, SCN5A, SCN7A, SCN8A, SCN9A, SCNN1A, SCNN1B, SCNN1G, SCYL1, SDCBP, SDHA, SDHB, SDHC, SDHD,
SEC22A, SEC22C, SEC23A, SEC23B, SEC24A, SEC24B, SEC24C, SEC24D, SEC31A, SEC31B, SEC61B, SEL1L, SELENOS, SGCA, SGCB, SGCD, SGCE, SGCG, SGCZ, SGIP1, SHANK1, SHC1, SHISA6, SHISA7, SHISA8,
SHISA9, SKAP1, SLC18A3, SLC25A6, SLC26A6, SLC6A3, SLC9A1, SMDT1, SNAP23, SNAP25, SNAP29, SNAP47, SNF8, SNTA1, SNTB1, SNTB2, SNTG1, SNTG2, SNX1, SNX2, SNX4, SNX5, SNX6, SPCS1, SPCS2,
SPCS3, SPTLC1, SPTLC2, SPTLC3, SPTSSA, SPTSSB, SREBF2, SRP9, SRPRA, SRPRB, SSPN, SSR4, STT3A, STT3B, STX10, STX11, STX12, STX16, STX17, STX18, STX19, STX1A, STX1B, STX2, STX3,
STX4, STX5, STX6, STX7, STX8, STXBP5, STXBP5L, SYK, SYNJ1, SYNRG, SYT1, SYVN1, TAP1, TAP2, TAPBP, TBC1D5, TCIRG1, TF, TFR2, TFRC, TGFBR1, TGFBR2, TGFBR3, TIMM10, TIMM17A,
TIMM17B, TIMM21, TIMM22, TIMM23, TIMM23B, TIMM50, TIMM9, TLR1, TLR2, TLR4, TLR6, TMED10, TMED3, TMED7, TNK2, TOLLIP, TOMM20, TOMM20L, TOMM22, TOMM40, TOMM40L, TOMM5, TOMM6, TOMM7, TOMM70,
TRADD, TRAF2, TRAF3, TRAF5, TRAF6, TRAT1, TRPC4, TRPC5, TSG101, TSNARE1, TSPAN32, TTYH1, TTYH2, TTYH3, TUSC3, UBAP1, UBAP1L, UBXN1, UBXN7, UFD1, UGT3A1, UQCR10, UQCRB, UQCRC1, UQCRC2,
UQCRFS1, UQCRQ, UTRN, VAC14, VAMP1, VAMP2, VAMP3, VAMP4, VAMP5, VAMP7, VAMP8, VCAM1, VCP, VDAC1, VDAC2, VDAC3, VMA21, VPS16, VPS18, VPS25, VPS26A, VPS26B, VPS28, VPS29, VPS33A,
VPS35, VPS36, VPS37A, VPS37B, VPS37C, VPS37D, VPS39, VPS41, VTI1A, VTI1B, VTN, VWC2, VWC2L, WDR93, WNT3A, YKT6, ZAP70
